Compound: PD052832
Species: Homo sapiens
Database: Probes & Drugs

Targets (5):
- LMNA (lamin A/C): biochemical pActivity 6.4
- KMT2A (lysine methyltransferase 2A): biochemical pActivity 4.75
- PMP22 (peripheral myelin protein 22): biochemical pActivity 4.07
- MEN1 (menin 1): biochemical pActivity 4.75
- SLC22A1 (solute carrier family 22 member 1): cellular pActivity 5.0
